Gene set: SGF29
Species: Homo sapiens
Database: Enrichr library huMAP
Set type: proteins that physically interact with the named protein or belong to its complex
Resource: http://proteincomplexes.org/

Genes (12):
- C1orf122 (chromosome 1 open reading frame 122)
- DR1 (down-regulator of transcription 1)
- DTNB (dystrobrevin beta)
- KIF2C (kinesin family member 2C)
- MBIP (MAP3K12 binding inhibitory protein 1)
- RAB11FIP5 (RAB11 family interacting protein 5)
- SUPT20H (SPT20 homolog, SAGA complex component)
- SUPT3H (SPT3 homolog, SAGA and STAGA complex component)
- SUPT7L (SPT7 like, STAGA complex subunit gamma)
- TADA2A (transcriptional adaptor 2A)
- TAF5L (TATA-box binding protein associated factor 5 like)
- ZZZ3 (zinc finger ZZ-type containing 3)
